Organism: Drosophila melanogaster
Source: FlyBase phenotype annotations (phenotypic class, or the anatomical structure affected)
Aspect: phenotypic class

Genes whose perturbation gives this phenotype (1):
- Pink1 (PTEN-induced putative kinase 1): Pink1<B9> PMID:38092273

Phenotype: decreased rate of jump response
Phenotype that is a decrease in any kind of rate (e.g. speed, frequency) of jump response (GO:0007630). 'jump response' is defined as: 'The sudden, usually upward, movement off the ground or other surface through sudden muscular effort in the legs, following exposure to an external stimulus.'.
Identifier: FBcv:0007554
Synonyms: reduced rate of jump response
Parent terms: is a abnormal jump response; is a decreased rate of adult locomotory behavior
